protein insertion into mitochondrial inner membrane
Sus scrofa, Gene Ontology annotations

The processes mediating the insertion of proteins into the mitochondrial inner membrane. Mitochondrial inner membrane proteins can get inserted from the cytosol, by crossing the outer membrane and being guided by an inner membrane translocase complex into their final destination in the inner membrane. Some proteins present in the intermembrane space can get inserted into the inner mitochondrial membrane. Finally, some proteins are inserted into the inner membrane from the matrix side of the membrane.

Identifier: GO:0045039
Synonyms: mitochondrial inner membrane protein import; protein import into mitochondrial inner membrane; protein transport into mitochondrial inner membrane
Parent terms: is a inner mitochondrial membrane organization; is a mitochondrial protein import pathway
Aspect: biological process
Evidence codes: IBA biological aspect of ancestor; IEA electronic annotation

Genes annotated directly (5):
- TOMM70 (translocase of outer mitochondrial membrane 70): involved in, IBA
- ROMO1 (reactive oxygen species modulator 1): involved in, IBA; IEA
- TIMM29 (translocase of inner mitochondrial membrane 29): involved in, IBA; IEA
- TIMM22 (translocase of inner mitochondrial membrane 22): involved in, IEA; IBA
- LOC102159422 (mitochondrial import inner membrane translocase subunit Tim10): involved in, IBA; IEA

Genes annotated directly: involved in, IEA (4):
TIMM9, TIMM8A, TIMM13, TIMM10B
